# meiotic attachment of telomere to nuclear envelope (GO:0070197)

Organism: Homo sapiens
Source: miEAA, GO Annotations indirect mature

microRNAs (18):
hsa-miR-185-5p, hsa-miR-3150b-3p, hsa-miR-3154, hsa-miR-3179, hsa-miR-4306, hsa-miR-4311, hsa-miR-4644, hsa-miR-4668-5p, hsa-miR-4784, hsa-miR-5584-5p, hsa-miR-6124, hsa-miR-6758-5p, hsa-miR-6770-5p, hsa-miR-6825-5p, hsa-miR-6856-5p, hsa-miR-6873-5p, hsa-miR-7106-5p, hsa-miR-765
